Organism: Homo sapiens
Source: miEAA, GO Annotations indirect mature

microRNAs (93):
- hsa-miR-3977
- hsa-miR-514b-5p
- hsa-miR-767-5p
- hsa-miR-3689a-5p
- hsa-miR-1257
- hsa-miR-627-3p
- hsa-miR-27b-5p
- hsa-miR-6801-3p
- hsa-miR-29a-3p
- hsa-miR-3189-5p
- hsa-miR-513c-5p
- hsa-miR-6798-5p
- hsa-miR-5571-5p
- hsa-miR-126-5p
- hsa-miR-4736
- hsa-miR-4453
- hsa-miR-450a-1-3p
- hsa-miR-1292-5p
- hsa-miR-6752-3p
- hsa-miR-92a-3p
- hsa-miR-486-3p
- hsa-miR-7157-5p
- hsa-miR-4538
- hsa-miR-223-5p
- hsa-miR-324-3p
- hsa-miR-6881-3p
- hsa-miR-676-5p
- hsa-miR-29c-3p
- hsa-miR-5193
- hsa-miR-6852-5p
- hsa-miR-4310
- hsa-miR-20a-3p
- hsa-miR-6885-3p
- hsa-miR-513a-5p
- hsa-miR-3689f
- hsa-miR-660-3p
- hsa-miR-877-3p
- hsa-miR-4758-3p
- hsa-miR-1913
- hsa-miR-4279
- hsa-miR-3689e
- hsa-miR-4711-5p
- hsa-miR-6721-5p
- hsa-miR-7155-5p
- hsa-miR-484
- hsa-miR-3155a
- hsa-miR-8070
- hsa-miR-135a-3p
- hsa-miR-324-5p
- hsa-miR-3155b
- hsa-miR-496
- hsa-miR-8085
- hsa-miR-125a-3p
- hsa-miR-8059
- hsa-miR-330-3p
- hsa-miR-5699-5p
- hsa-miR-335-5p
- hsa-miR-3665
- hsa-miR-6515-3p
- hsa-miR-1290
- hsa-miR-210-5p
- hsa-miR-199a-5p
- hsa-miR-6749-5p
- hsa-miR-18a-3p
- hsa-miR-5192
- hsa-miR-3175
- hsa-miR-4259
- hsa-miR-181a-5p
- hsa-miR-4471
- hsa-miR-3689b-5p
- hsa-miR-3157-5p
- hsa-miR-661
- hsa-miR-3140-3p
- hsa-miR-4795-3p
- hsa-miR-6757-5p
- hsa-miR-7108-3p
- hsa-miR-6810-3p
- hsa-miR-578
- hsa-miR-513b-3p
- hsa-miR-6731-5p
- hsa-miR-3161
- hsa-miR-4260
- hsa-miR-581
- hsa-miR-141-5p
- hsa-miR-4284
- hsa-miR-199b-5p
- hsa-miR-571
- hsa-miR-1227-5p
- hsa-miR-3182
- hsa-miR-29b-3p
- hsa-miR-6815-3p
- hsa-miR-548an
- hsa-miR-544a

microRNA set: collagen trimer (GO:0005581)
